PYY
Homo sapiens, Harmonizome dataset Pathway Commons Protein-Protein Interactions

peptide YY. The protein encoded by this gene is proteolytically processed to release a peptide that inhibits pancreatic secretion and mobility in the gut. Rare variations in this gene could increase susceptibility to obesity. [provided by RefSeq, Jul 2010] (NCBI Entrez Gene Database, 5697)

Link: http://www.ncbi.nlm.nih.gov/gene/5697
Set type: interacting protein
Association: protein-protein associations from low-throughput or high-throughput protein-protein interaction data
Measurement: association by data aggregation

Genes (8):
- DPP4 (dipeptidyl peptidase 4)
- FAP (fibroblast activation protein alpha)
- MEP1B (meprin A subunit beta)
- NPY (neuropeptide Y)
- NPY1R (neuropeptide Y receptor Y1)
- NPY2R (neuropeptide Y receptor Y2)
- NPY4R (neuropeptide Y receptor Y4)
- NPY5R (neuropeptide Y receptor Y5)
